Phenotype: abnormal tadpole morphology
Species: Xenopus tropicalis
Database: Xenbase phenotype annotations
Description: Any unspecified morphological anomaly of the tadpole, such as, for example, abnormal shape or colour.
Identifier: XPO:0141505
Synonyms: abnormal morphology of tadpole

Genes whose perturbation gives this phenotype (4):
- fgfr3 (fibroblast growth factor receptor 3 (achondroplasia, thanatophoric dwarfism)): morpholino injection PMID:17112317
- nodal3 (nodal homolog 3, gene 1): morpholino injection PMID:17112317
- rnf112 (ring finger protein 112): morpholino injection PMID:17112317
- st13 (ST13, Hsp70 interacting protein): morpholino injection PMID:17112317
